Sp2 (Sp2 transcription factor)
Mus musculus, DoRothEA

Confidence scale: A (highest, curated) to E (lowest, predicted from motifs or co-expression)

Confidence C, negative mode of regulation (1):
Mmp9

Confidence C, positive mode of regulation (21):
Zscan25, Scaf8, Nrl, Usp16, Zfp768, Dnmt3c, Chd8, Rfwd3, Sap130, Zfp213, Rere, Rfx1, Nup214, Mon1b, Arhgef1, Jup, Bcas3, Hnrnpul1, Sod2, Nfyc, Dnmt3b
